# ZNF221 (zinc finger protein 221)

Organism: Homo sapiens
Source: TransmiR v3, ChIP-seq

Level 1: binding at a predicted promoter (23):
hsa-mir-1302-3, hsa-mir-6752, hsa-mir-5704, hsa-mir-4441, hsa-mir-4440, hsa-mir-103a-2, hsa-mir-340, hsa-mir-12136, hsa-mir-422a, hsa-mir-4485, hsa-mir-7-3, hsa-mir-7161, hsa-mir-2467, hsa-mir-1302-10, hsa-mir-1227, hsa-mir-626, hsa-mir-6859-2, hsa-mir-6789, hsa-mir-26a-1, hsa-mir-486-1, hsa-mir-4520-2, hsa-mir-4793, hsa-mir-153-1

Level 2: binding at a promoter supported by high-throughput data (31):
- hsa-mir-3662
- hsa-mir-1253
- hsa-mir-591
- hsa-mir-3651
- hsa-mir-5001
- hsa-mir-3163
- hsa-mir-5009
- hsa-mir-30b
- hsa-mir-6866
- hsa-mir-6780a
- hsa-mir-5000
- hsa-mir-4707
- hsa-mir-1292
- hsa-mir-30d
- hsa-mir-4774
- hsa-mir-5094
- hsa-mir-877
- hsa-mir-4727
- hsa-mir-6862-1
- hsa-mir-6512
- hsa-mir-6516
- hsa-mir-499a
- hsa-mir-6859-3
- hsa-mir-586
- hsa-mir-4503
- hsa-mir-6809
- hsa-mir-1287
- hsa-mir-320a
- hsa-mir-4515
- hsa-mir-2909
- hsa-mir-762
